adaptive thermogenesis
Mus musculus, Gene Ontology annotations

The regulated production of heat in response to short term environmental changes, such as stress, diet or reduced temperature.

Identifier: GO:1990845
Parent terms: is a temperature homeostasis
Child terms with annotated genes: diet induced thermogenesis (16); cold-induced thermogenesis (5); futile creatine cycle (2)
Aspect: biological process
Evidence codes: IBA biological aspect of ancestor; IDA direct assay; IEA electronic annotation; IMP mutant phenotype; ISO sequence orthology; ISS sequence or structural similarity

Genes annotated directly (17):
- Sorl1 (sortilin-related receptor, LDLR class A repeats-containing): involved in, IMP PMID:26584636
- Clmb (calcimembrin): involved in, IMP PMID:40355556; ISS; IBA; IEA; 1 more
- Hnrnpu (heterogeneous nuclear ribonucleoprotein U): involved in, IMP PMID:28784777
- Bola3 (bolA family member 3): acts upstream of or within, IMP PMID:32313871
- Lncbate1 (brown adipose tissue enriched long non-coding RNA 1): acts upstream of or within, IMP PMID:25921091 | acts upstream of or within positive effect, IMP PMID:25921091 | involved in, IMP (occurs in brown adipocyte) PMID:32513690
- Mims1 (mitochondrial inner membrane scaffold 1): involved in, IMP PMID:37816711
- Clstn3 (calsyntenin 3): involved in, IDA PMID:31043739; IDA PMID:36477540
- Lipa (lipase A, lysosomal acid type): acts upstream of or within, IMP PMID:29374543
- Ucp3 (uncoupling protein 3 (mitochondrial, proton carrier)): involved in, IBA
- Slc25a5 (solute carrier family 25 (mitochondrial carrier, adenine nucleotide translocator), member 5): involved in, IMP PMID:31341297
- Pm20d1 (peptidase M20 domain containing 1): involved in, IMP PMID:27374330; IBA
- Ucp2 (uncoupling protein 2 (mitochondrial, proton carrier)): involved in, IBA
- Zbtb7b (zinc finger and BTB domain containing 7B): involved in, IMP PMID:28784777
- Slc25a4 (solute carrier family 25 (mitochondrial carrier, adenine nucleotide translocator), member 4): involved in, IMP PMID:31341297
- Adissp (adipose secreted signaling protein): involved in, IDA PMID:36496438
- S100b (S100 protein, beta polypeptide, neural): involved in, IDA PMID:31043739
- Ucp1 (uncoupling protein 1 (mitochondrial, proton carrier)): involved in, IMP PMID:27027295; IMP PMID:9139827; IBA

Further genes annotated to more specific terms (19):
- Adrb1 (adrenergic receptor, beta 1)
- Adrb2 (adrenergic receptor, beta 2)
- Adrb3 (adrenergic receptor, beta 3)
- Alpl (alkaline phosphatase, liver/bone/kidney)
- Appl2 (adaptor protein, phosphotyrosine interaction, PH domain and leucine zipper containing 2)
- Bmp8b (bone morphogenetic protein 8b)
- Ces1d (carboxylesterase 1D)
- Ckb (creatine kinase, brain)
- Clic5 (chloride intracellular channel 5)
- Gpr39 (G protein-coupled receptor 39)
- Igf2bp2 (insulin-like growth factor 2 mRNA binding protein 2)
- Mc4r (melanocortin 4 receptor)
- Mcrip2 (MAPK regulated corepressor interacting protein 2)
- Oma1 (OMA1 zinc metallopeptidase)
- Pparg (peroxisome proliferator activated receptor gamma)
- Sct (secretin)
- Sctr (secretin receptor)
- Trpv1 (transient receptor potential cation channel, subfamily V, member 1)
- Trpv4 (transient receptor potential cation channel, subfamily V, member 4)
